# glyoxylate metabolic process

Organism: Canis lupus familiaris
Source: Gene Ontology annotations
Aspect: biological process
Evidence codes: IEA electronic annotation

The chemical reactions and pathways involving glyoxylate, the anion of glyoxylic acid, HOC-COOH.

Genes annotated directly: involved in, IEA (4):
- HYI (hydroxypyruvate isomerase (putative))
- GRHPR (glyoxylate and hydroxypyruvate reductase)
- AGXT (alanine--glyoxylate and serine--pyruvate aminotransferase)
- HOGA1 (4-hydroxy-2-oxoglutarate aldolase 1)

Further genes annotated to more specific terms (1):
- AGXT2 (alanine--glyoxylate aminotransferase 2)

Identifier: GO:0046487
Synonyms: glyoxylate metabolism
Parent terms: is a aldehyde metabolic process; is a monocarboxylic acid metabolic process
Child terms with annotated genes: glyoxylate catabolic process (3)
